# GATAD2B (GATA zinc finger domain containing 2B)

Organism: Homo sapiens
Source: ChEA3 tissue library, circulatory
Content: genes co-expressed with the factor in samples of this tissue

Co-expressed genes (300):
ETV6, ZBTB8A, ZNF662, CDKL1, ADNP, IBA57, XPNPEP3, ZBTB8B, RSKR, TRIM72, PIGM, CFAP251, ABHD18, C2orf68, FZD5, CEP43, PHACTR3, LARP4B, RAPGEF4, GSTO2, VPS53, CTC-479C5.12, CA5A, ST8SIA1, MEFV,
RP11-10O17.1, CHST12, SH3BP2, ANKS4B, KLLN, ZNF462, CEACAM22P, ASB8, SPATA17, RP5-1198O20.5, ZNF713, ZNF333, C12orf60, MOBP, FKBP1C, ALG14, VDAC1P8, ZNF284, ILDR2, DNMT3A, PAN3, CTD-2521M24.4, SLC24A2, ONECUT3, PCDHB1,
AC000367.1, UQCRHL, PER2, SLC4A1, ACVR2B, LGI1, SEPTIN14, ECT2L, LRRC74B, SKIDA1, CYP3A5, MARCHF6, AC007040.11, RP11-484L7.1, TMEM68, SLC35F1, FAM124A, MTR, BACH2, DCLRE1C, SLC25A45, MTHFD2P1, AC002429.5, C1orf167, EML6,
GPR37L1, GPR157, CHST5, CHDH, DCAF4L1, ZC3HAV1, MARCKSL1P2, ARHGEF26, CAMK2B, ANKS1B, KCNG4, NOVA1, DDX52, PXYLP1, ZNF286B, PLEKHS1, TMEM33, CNR2, ZNF99, PDZD7, ITPRIPL1, KCNJ14, PATJ, ZNF385C, SCRG1,
RP11-687F6.4, FFAR2, RNF122, HNF4A, PDGFA, FEM1A, ZNF677, TTC22, PHACTR1, GCM1, ZNF268, DCP1A, NFATC3, RP11-113I24.1, ZC3HAV1L, RFTN2, GPM6B, THRB, KB-1980E6.2, CTD-2369P2.10, RAD52, RIC8B, YY1, MYO15A, PLAG1,
RP11-111F16.2, RP11-629F19.1, GAN, AC013474.4, PPM1K, METTL2A, FAM76A, ZNF121, PPIL6, RP11-358L22.2, CEPT1, CELF5, ZNF738, RPSAP36, LDLRAD1, CNOT9, RPS3AP46, SLITRK2, TAPBP, LYPD5, HOMER2, RAB12, GPR35, TOGARAM2, OR51E2,
ICA1, CNDP1, EFCAB11, AICDA, MARVELD3, ADD2, EIF5AL1, CICP27, PCDHA5, GDF11, CYP1A2, RP11-231P20.2, SOX11, RP11-286N22.8, KLHL34, CCDC158, SLC25A48, PPP3CA, ARK2C, SENP7, APOOL, PLA2G4D, TTYH1, GCNT3, IQCN,
ETNK1, FAM110D, EEF1A1P31, FKBP9P1, STK31, HTATSF1P1, ZNF660, Z97634.3, HMGN2P17, LIN52, MLLT3, RP5-928E24.4, ZNF835, MYO3B, LMO3, ARHGAP44, AMER3, RP11-111M22.2, ICOSLG, RAP2C, RP1-296G17.3, UBTFL11, FAR2P1, CRB1, COG8,
GGT6, LLNLF-187D8.1, ABC13-47656900H15.1, CCNB3P1, IGHVII-31-1, OR5H8, RP1-81D8.6, B3GNT7, R3HDM2, POTEI, SULT1A1, BICDL2, OR9Q1, TCF24, MACC1, KAT7, METTL16, TPM4P1, BCDIN3D, RPS13P2, AC006509.7, PROM1, SIX3, ARX, SLC36A2,
CPEB1, PGBD4, BCORP1, RP11-354K4.1, TBR1, RC3H1, CRPPA, PPM1N, ARID3A, GJD2, RP11-480I12.9, LYPD4, RP11-15G8.1, AC004386.4, RP11-492D6.3, CNEP1R1, DLX6, PRRT2, IGHV3OR16-9, G6PC2, ZNF688, ZNF114, CIROZ, RP11-503N18.5, MASP2,
KRT17P6, SCYL3, DMWD, SLC60A2P1, LRRC4C, LRRC19, ANKRD36BP1, TTLL2, ST8SIA4, ACSF3, AC009310.1, TBX6, RHOXF2B, IZUMO1, AC013470.8, RP11-154D6.2, ZFAND4, AC073135.4, SYT12, RP11-600G3.1, IFNL3P1, NPAS3, EFNA5, TIAL1, RP11-401N16.2,
AC073055.2, ARF6, RP13-93L13.2, SLC3A1, AC091493.1, GPLD1, BTN3A2, SLC17A8, GIPR, FAM166AP10, IGHVII-30-1, KIR2DS1, AC008686.1, RIPPLY3, SLITRK1, TLR10, CNTD1, ZDHHC8BP, MIXL1, AC068135.1, DLGAP5P1, GEMIN8P3, KIR2DL5A, MRPS16P1, OR1AC1P
